# BoneMarrow_HuLieskovan05_107genes

Organism: Homo sapiens
Source: GeneSigDB
Tissue: Bone Marrow
Study organism: Human
Platform: affy_HG-U95Av2
Source paper: PMID 15930281, Table11

Table 1. Genes (n = 109) significantly upregulated in RD-EF and also highly expressed in EFT

Genes (88):
RCOR1, RHOH, MSX1, DPYSL2, FCGRT, LY96, CEBPB, PPFIA3, AK4P3, RUNX3, SMARCC1, CDK14, CHN2, FADS1, GLCE, PFKP, HOXD9, KYAT1, GUSBP3, CSNK1E, HIPK1, STEAP1, JAK1, MAN2A2, HLA-E,
IPO13, MYO10, NELL2, ATP1A1, SYT1, SLC17A7, CAV1, HES1, OLFM1, SH2B3, GPSM3, CSPG5, ARHGEF1, NPTXR, DAPK1, CD79A, ZDHHC3, SLC1A4, ADO, KDSR, MYC, FNBP1, CAV2, GLG1, PSEN1,
G0S2, WDR47, RAP1GAP, WNT5A, TRIM2, ID2, IFITM1, STAT6, UAP1, IL1RAP, FOS, UBXN7, SEL1L3, GABARAPL1, SIRPA, RNF113A, XPNPEP1, CSRP1, EGR2, STARD13, GYG2, ATF5, CCK, ME1, CCND1,
CRIP2, CITED2, PRKCB, CDH11, IGFBP4, ST6GAL1, GRK5, VWA5A, CES1, CD99, SORD, CD1E, MAPT
